# alternative mRNA splicing, via spliceosome

Organism: Aspergillus nidulans FGSC A4
Source: Gene Ontology annotations
Aspect: biological process
Evidence codes: IBA biological aspect of ancestor

The process of generating multiple mRNA molecules from a given set of exons by differential use of exons from the primary transcript(s) to form multiple mature mRNAs that vary in their exon composition.

Genes annotated directly (1):
- dbp2: involved in, IBA

Identifier: GO:0000380
Synonyms: alternative nuclear mRNA splicing, via spliceosome
Parent terms: is a mRNA splicing, via spliceosome
